dihydrolipoamide dehydrogenase deficiency
Saccharomyces cerevisiae S288C, Alliance of Genome Resources disease annotations

A maple syrup urine disease characterized biochemically by a combined deficiency of the branched-chain alpha-keto acid dehydrogenase complex (BCKDC), pyruvate dehydrogenase complex (PDC), and alpha-ketoglutarate dehydrogenase complex (KGDC) and that has material basis in homozygous or compound heterozygous mutation in the DLD gene on chromosome 7q31.

Identifier: DOID:0061204
Synonyms: Congenital Infantile Lactic Acidosis due to LAD Deficiency; DLDD; DLD deficiency; DLD-RELATED DISORDER; E3 Deficiency; Lipoamide Dehydrogenase Deficiency, Lactic Acidosis due to
Parent terms: is a autosomal recessive disease; is a Congenital Infantile Lactic Acidosis; is a maple syrup urine disease
Evidence codes: IEA electronic annotation

Associated genes (1):
- LPD1 (dihydrolipoyl dehydrogenase): implicated via orthology, IEA based on DLD (Hsa)
